Organism: Homo sapiens
Source: Enrichr library Rare Diseases AutoRIF Gene Lists
Set type: genes associated with a disease
Resource: https://amp.pharm.mssm.edu/geneshot/

Genes (23):
APP BACE1 BAX BCL2L1 CA2 CD4 CYBB EBP FOXP3 G6PC1 G6PC3 GALE HNF1A HNF1B INS IRS1 MARS1 MFRP OMG PTK2 RBP4 SLC37A4 TGFB1

Gene list: Glycogen storage disease type 1B
